hearing loss, autosomal recessive 113
Homo sapiens, GenCC gene-disease validity submissions

Identifier: MONDO:0032732

Genes (1):
- CEACAM16 (CEA cell adhesion molecule 16, tectorial membrane component): strong (autosomal recessive, Labcorp Genetics (formerly Invitae)) PMID:29703829 PMID:30514912
